GO term: phosphopantothenoylcysteine decarboxylase activity
Species: Danio rerio
Database: Gene Ontology annotations
Description: Catalysis of the reaction: N-[(R)-4-phosphonatopantothenoyl]-L-cysteinate + H+ = CO2 + pantetheine 4'-phosphate.
Identifier: GO:0004633
Parent terms: is a carboxy-lyase activity
Aspect: molecular function
Evidence codes: IBA biological aspect of ancestor

Genes annotated directly (1):
- ppcdc (phosphopantothenoylcysteine decarboxylase): enables, IBA
